# apoptotic process involved in morphogenesis

Organism: Mus musculus
Source: Gene Ontology annotations
Aspect: biological process
Evidence codes: IEA electronic annotation; IGI genetic interaction; IMP mutant phenotype; ISO sequence orthology; ISS sequence or structural similarity

Any apoptotic process that contributes to the shaping of an anatomical structure.

Genes annotated directly (7):
- Lef1 (lymphoid enhancer binding factor 1): acts upstream of or within, IMP (occurs in epithelial cell; occurs in lower jaw tooth) PMID:15649466; IMP (occurs in epithelial cell; occurs in upper jaw tooth) PMID:15649466
- Cryab (crystallin, alpha B): acts upstream of or within, IGI with Cryaa PMID:16439475
- Scrib (scribbled planar cell polarity): involved in, ISS; IEA; ISO
- Cryaa (crystallin, alpha A): acts upstream of or within, IGI with Cryab PMID:16439475
- Fgf4 (fibroblast growth factor 4): acts upstream of or within, IGI with Met2 (occurs in epithelial cell; occurs in lower jaw tooth) PMID:15649466; IGI with Met2 (occurs in epithelial cell; occurs in upper jaw tooth) PMID:15649466
- Ppp2r1b (protein phosphatase 2, regulatory subunit A, beta): involved in, IEA; ISO
- Fzd5 (frizzled class receptor 5): acts upstream of or within, IMP PMID:18791178

Further genes annotated to more specific terms (11):
Bak1, Bax, Bcl2l11, Ccn1, Hand2, Jag2, Lrp5, Nkx2-5, Notch1, Spi1, Wnt7b

Identifier: GO:0060561
Parent terms: is a apoptotic process involved in development; part of anatomical structure morphogenesis
Child terms with annotated genes: apoptotic process involved in heart morphogenesis (3); apoptotic process involved in blood vessel morphogenesis (6); apoptotic process involved in embryonic digit morphogenesis (3); epithelial cell apoptotic process involved in palatal shelf morphogenesis (1)
